Organism: Homo sapiens
Source: Enrichr library Rummagene kinases
Set type: gene sets mined from supplementary tables of open-access papers
Resource: https://rummagene.com/

Genes (52):
HNRNPA2B1, ANGPT4, BMI1, TRIM63, IGSF8, SLC16A12, ZRANB2, POSTN, GRB14, MOXD1, PYGB, EPHX2, SLC24A3, TTC14, L3MBTL1, LEP, HSPB6, SRGN, COMMD3-BMI1, ETS2, EFS, SEMA3D, LRRC58, WDR41, POPDC3,
COL12A1, HTRA4, ST6GALNAC2, DUSP2, FOXC2, EGFL6, TRIL, RASL11A, GLYCTK, ZDHHC20, SLC35A3, TPM2, FZD3, DUSP1, TERF1, AKR1B1, TRIM71, CD40, CD151, RGS19, GDI1, NTN4, HSPB7, MBNL2, CDKN1A,
HNRNPA3, ITGA3

Gene set: PMC6308911-mmc1.xlsx-ENCODE IR IGH NGH-Unnamed 6 INSR
Study: PMC6308911
